Organism: Mus musculus
Source: Gene Ontology annotations
Aspect: biological process
Evidence codes: IBA biological aspect of ancestor; IDA direct assay; IEA electronic annotation; IMP mutant phenotype; ISO sequence orthology; ISS sequence or structural similarity

Genes annotated directly (21):
- Apod (apolipoprotein D): involved in, ISS
- Bax (BCL2-associated X protein): acts upstream of or within, IMP PMID:16103918
- Dpysl3 (dihydropyrimidinase-like 3): involved in, ISS
- Fgf2 (fibroblast growth factor 2): acts upstream of or within, IMP PMID:16009496
- Fgfr3 (fibroblast growth factor receptor 3): acts upstream of or within, IMP PMID:16009496
- Flrt3 (fibronectin leucine rich transmembrane protein 3): involved in, ISS; ISO; IEA
- Folr1 (folate receptor alpha): involved in, IMP PMID:20424322
- Map2k1 (mitogen-activated protein kinase kinase 1): involved in, ISO; IEA
- Matn2 (matrilin 2): acts upstream of or within, IMP PMID:19295126 | involved in, IEA
- Matn4 (matrilin 4): acts upstream of or within, IDA PMID:19295126 | involved in, IEA
- Morn4 (MORN repeat containing 4): involved in, IMP PMID:22496551; IBA
- Mtr (5-methyltetrahydrofolate-homocysteine methyltransferase): involved in, ISO; IEA
- Ndp (Norrie disease (pseudoglioma) (human)): acts upstream of or within, IDA PMID:29079753
- Nppc (natriuretic peptide type C): involved in, IMP PMID:29501420
- Plcg2 (phospholipase C, gamma 2): involved in, IEA; ISO
- Sarm1 (sterile alpha and HEAT/Armadillo motif containing 1): involved in, IEA; ISS; ISO
- Slc1a1 (solute carrier family 1 (neuronal/epithelial high affinity glutamate transporter, system Xag), member 1): acts upstream of or within, IMP PMID:22575539 | involved in, IMP PMID:23827345; IMP PMID:27040821
- Sod1 (superoxide dismutase 1, soluble): acts upstream of or within, IMP PMID:8673102
- Sod2 (superoxide dismutase 2, mitochondrial): acts upstream of or within, IMP PMID:16677818
- Trem2 (triggering receptor expressed on myeloid cells 2): involved in, IMP (occurs in frontal cortex) PMID:31235932; IMP (occurs in brain) PMID:31902528; IEA; ISO
- Tyrobp (TYRO protein tyrosine kinase binding protein): involved in, IMP (occurs in microglial cell) PMID:25690660

Genes annotated directly: involved in, IEA (12):
- Kcnb1 (potassium voltage gated channel, Shab-related subfamily, member 1)
- Ntrk3 (neurotrophic tyrosine kinase, receptor, type 3)
- Cst3 (cystatin C)
- Map1b (microtubule-associated protein 1B)
- Ntrk1 (neurotrophic tyrosine kinase, receptor, type 1)
- Gipr (gastric inhibitory polypeptide receptor)
- Arf4 (ARF GTPase 4)
- Tspo (translocator protein)
- Bnip3 (BCL2/adenovirus E1B interacting protein 3)
- Cdk1 (cyclin dependent kinase 1)
- Epo (erythropoietin)
- Drd2 (dopamine receptor D2)

Genes annotated directly: involved in, ISO (4):
Erbb2, P2rx4, P2ry12, Shh

Further genes annotated to more specific terms (22):
Enpp1, Apoa4, Nrep, Chl1, Dhfr, Bcl2, Nefl, Tnc, Nefh, Isl1, Jak2, Ctnna1, Mmp2, Cntf, Dag1, Jun, Lamb2, Mapk8ip3, Bex1, Mag, Cspg5, Rtn4rl2

GO term: response to axon injury
Any process that results in a change in state or activity of a cell or an organism (in terms of movement, secretion, enzyme production, gene expression, etc.) as a result of an axon injury stimulus.
Identifier: GO:0048678
Parent terms: is a response to wounding
Child terms with annotated genes: axon regeneration (28)
